Organism: Xenopus laevis
Source: Alliance of Genome Resources disease annotations
Evidence codes: IEA electronic annotation

Associated genes (3):
- mthfr.S (methylenetetrahydrofolate reductase (NAD(P)H) S homeolog): implicated via orthology, IEA based on MTHFR (Hsa)
- ace.L (angiotensin I converting enzyme L homeolog): implicated via orthology, IEA based on ACE (Hsa)
- mthfr.L (methylenetetrahydrofolate reductase (NAD(P)H) L homeolog): implicated via orthology, IEA based on MTHFR (Hsa)

Further genes annotated to more specific terms (21):
- agt.L (angiotensinogen L homeolog)
- agt.S (angiotensinogen S homeolog)
- dchs1.L (dachsous cadherin-related 1 L homeolog)
- dchs1.S (dachsous cadherin-related 1 S homeolog)
- des.2.L (desmin, gene 2 L homeolog)
- des.2.S (desmin, gene 2 S homeolog)
- des.L (desmin, gene 1 L homeolog)
- des.S (desmin, gene 1 S homeolog)
- dzip1.L (DAZ interacting zinc finger protein 1 L homeolog)
- fbn1.L (fibrillin 1 L homeolog)
- fbn1.S (fibrillin 1 S homeolog)
- flna.L (filamin A L homeolog)
- flna.S (filamin A S homeolog)
- il10.L (interleukin 10 L homeolog)
- il10.S (interleukin 10 S homeolog)
- map3k7.L (mitogen-activated protein kinase kinase kinase 7 L homeolog)
- map3k7.S (mitogen-activated protein kinase kinase kinase 7 S homeolog)
- sh3pxd2b.L (SH3 and PX domains 2B L homeolog)
- sh3pxd2b.S (SH3 and PX domains 2B S homeolog)
- tshr.L (thyroid stimulating hormone receptor L homeolog)
- tshr.S (thyroid stimulating hormone receptor S homeolog)

Disease: mitral valve disease
Identifier: DOID:61
Synonyms: chronic rheumatic mitral valve; disease of mitral valve; Mitral RH valve dis.; rheumatic disease of mitral valve; Rheumatic mitral insufficiency; rheumatic mitral valve changes
Parent terms: is a heart valve disease
Child terms with annotated genes: mitral valve insufficiency (2); mitral valve stenosis (2); mitral valve prolapse (18)
